Compound: Vulcamycin
Species: Homo sapiens
Database: DSigDB
Evidence: text mining of abstracts

Genes named with it (6):
- ABCG2 (ATP binding cassette subfamily G member 2 (JR blood group)): PMID 21602604, 20307139, 20307139, 20632361, 19853032, 21612343
- KSR1 (kinase suppressor of ras 1): PMID 20601790, 21369987, 21645380, 20457472, 23093034, 23155006
- ABCC2 (ATP binding cassette subfamily C member 2): PMID 23558944, 20814152, 19853032, 21612343, 23402980, 23402980
- ATP1B1 (ATPase Na+/K+ transporting subunit beta 1): PMID 24734910, 21419530, 24629449, 24712739, 24041906, 24552830
- ATP8A2 (ATPase phospholipid transporting 8A2): PMID 21419530, 21216167, 23114782, 20632361, 24887242, 23964075
- CDT1 (chromatin licensing and DNA replication factor 1): PMID 23558944, 20632361, 20632361, 20814152, 19853032, 21612343
